# CSNK1G2

Organism: Homo sapiens
Source: Harmonizome dataset KEA Substrates of Kinases
Set type: kinase
Association: substrate-kinase associations from low-throughput or high-throughput phosphoproteomics data
Measurement: association by data aggregation

casein kinase 1, gamma 2.  (NCBI Entrez Gene Database, 1455)

Genes (13):
- APC (APC regulator of Wnt signaling pathway)
- BID (BH3 interacting domain death agonist)
- CDK5 (cyclin dependent kinase 5)
- CERT1 (ceramide transporter 1)
- CSNK1E (casein kinase 1 epsilon)
- CTNNB1 (catenin beta 1)
- DCLK1 (doublecortin like kinase 1)
- NCK1 (NCK adaptor protein 1)
- NFATC3 (nuclear factor of activated T cells 3)
- PSEN2 (presenilin 2)
- SLC18A2 (solute carrier family 18 member A2)
- TP53 (tumor protein p53)
- YWHAQ (tyrosine 3-monooxygenase/tryptophan 5-monooxygenase activation protein theta)

Link: http://www.ncbi.nlm.nih.gov/gene/1455
